familial hypercholanemia 3
Homo sapiens, Rat Genome Database disease ontology annotations

A steroid inherited metabolic disorder characterized by onset of symptoms, including jaundice and failure to thrive, in early infancy that has material basis in homozygous or compound heterozygous mutation in the BAAT gene on chromosome 9q31.

Identifier: DOID:0061180
Synonyms: BAAT-RELATED CONDITION; BACD1; BILE ACID CONJUGATION DEFECT 1; FHCA3; Hypercholanemia, familial 3
Parent terms: is a autosomal recessive disease; is a Avitaminosis; is a Familial Hypercholanemia
Evidence codes: IAGP association of genotype and phenotype

Genes annotated directly (1):
- BAAT (bile acid-CoA:amino acid N-acyltransferase): IAGP from ClinVar; IAGP from OMIM; IAGP from ClinVar PMID:17495420; 2 more
